Gene list: Retrosplenial area, ventral part, layer 2/3
Species: Mus musculus (genes given as human orthologs)
Database: Harmonizome dataset Allen Brain Atlas Adult Mouse Brain Tissue Gene Expression Profiles
Set type: tissue
Association: gene-tissue associations by differential expression of gene across tissues
Measurement: gene expression by in situ hybridization

High expression (498):
NAT8, C6orf118, OTC, NUDT17, DDIAS, SLC41A2, NAF1, GPAT3, LOC100129924, PLEKHH2, PYGM, TINAG, COX18, OR4N5, ABCB4, AMBN, DKKL1, GZMH, C11orf65, ALOX12B, KBTBD4, EPG5, MAN2A1, TKTL2, NCEH1,
HS6ST3, PPWD1, FANCC, EIF5B, CLEC5A, OPLAH, TIMMDC1, TRIM32, FERMT2, TMEM44, TP53I13, ZNF616, DHX16, PPIG, DAB2, CDH1, DPH1, TEX30, CTLA4, ANKRD29, HNRNPU, ZSCAN30, RAB6B, SCO1, NPNT,
SLC66A1, PJVK, ZNRF4, MYL2, RLIG1, SUN1, ZYG11A, LOC101928761, SPATA31F1, RGS13, KLHL27, SHISA5, JAG1, STRBP, ZNF593, SCGB1A1, CSRNP3, BCL11A, ZNF365, OPN1LW, KLHL31, INO80D, ABCD2, KRTAP15-1, FBXW7,
LRP1, COL6A6, WEE1, ANPEP, CASQ1, LSR, HSPBP1, LIMS2, C14orf93, C17orf75, GAB2, CYP2C8, AKNAD1, NFIX, EMC2, SNAI3, MAPK10, HSD11B1, UBE2D1, FSHR, CCDC18, KREMEN2, ABHD17A, C4orf36, RS1,
WDR25, GSK3B, EIF2S2, HOATZ, CCDC71L, CACNB4, NEUROG1, ZCCHC24, ZNF91, RDM1, ZBTB7A, RAB33A, MEI4, PTPN14, SATB1, PIGC, CIB3, KLRG1, ZNF250, KCNN4, NSL1, SEPTIN1, H2AC15, IRGC, CPNE3,
CYB5R4, CBFA2T3, CD36, FRAT2, SLC34A2, USF2, TRPM6, PI4KA, MEX3C, LAMC2, DCSTAMP, GPCPD1, GNL2, C11orf68, SHBG, FANCI, FXN, GNL3, SCNN1A, EPOR, ALAS2, SPMIP5, CXorf65, CHN1, CCDC158,
NUAK1, DDIT3, WBP2NL, FYB2, SERPINF2, SIM1, RNF144A, ARL16, MALL, ALDH7A1, EIF1AY, FARP1, NRG3, KLHDC3, MYO1E, TEDC2, ADGB, SULF2, OTOP1, SEC14L3, ZNF175, MAF1, FMN1, AGRP, AQP2,
NR1I3, DDX46, PHF7, SECISBP2, PNPLA1, CARS1, OSBPL2, PCDHGA6, ZNF790, NPM3, OR6N1, OR52H1, TOX, LOC728637, KBTBD12, LRRK1, LOC102723903, ZBTB7B, SCAI, PCDH9, ZNF260, CYFIP2, ARHGAP29, SULT6B1, FBLIM1,
GARNL3, TMEM273, GZMA, INHBE, SLC11A1, PCDHA6, OSM, ELL2, FAM234B, SETDB2, BBOF1, CLTRN, PDAP1, NCBP2, ATAD2, DDO, MSS51, PI4K2B, NEURL2, PM20D2, VAMP5, ZNF239, ANGPT4, ANXA1, STRN4,
OR1D2, CCDC28A, ZDHHC23, KCNQ5, SERPINI1, ABCC10, RHOC, NLGN1, TNFRSF11A, FRY, DMRTB1, TBC1D30, DUSP3, FAM227A, SERPINB12, OR2AG1, ARRDC5, MANEA, HNRNPL, CORT, TIMM13, MEOX2, WNT10A, BZW1, ZC3H10,
CD3G, IL7, ADRA1D, MINPP1, MYO1H, SMARCA4, ZIC5, NDST3, ZNF467, BTC, TFAM, LACTB2, SLC13A3, ARAP1, TRIP6, CRTAM, RAB11FIP4, PKNOX2, GNL1, TES, MCOLN1, CENPO, TSPAN7, INTS13, PCDHA1,
CPED1, POLD4, MSX1, MLLT3, ZBTB16, ITGA5, GTF2F1, HEMK1, MAPK8IP3, KLHL32, ZNF18, WIPF2, PIM3, NMU, SLC35E2B, XKR6, NAA50, ARFGAP2, SYNGR1, DNM2, TMEM74, CD34, KIAA0232, TLNRD1, NCCRP1,
OSMR, ELP1, PGAP4, TRAK2, CACNA1S, RALGPS1, CPOX, SPO11, IKZF2, NACC1, KCNH7, TRIAP1, SPATA2, CDS1, ZNF551, DDX56, CLCN2, ARAP2, ATOH8, TCP11X2, DDX50, FIRRM, RFX2, IGDCC3, NR2C2,
S100A3, KCNE3, TSEN34, INA, DNAAF3, ENTREP2, OSBPL3, TLK1, PADI1, BTBD8, KANSL1L, SH3RF1, SERPINA7, PLPP7, TECRL, ACRV1, PEX16, REC114, KCNJ3, TRIM10, VPS13A, IL20RA, SLC39A4, CXCL14, DAXX,
CRYGD, MMGT1, PKD2L2, CARNMT1, PRR9, MARCHF9, CREBBP, PEBP4, IFT70B, MTMR4, FIGNL1, ARNT, ASB1, ARIH2, SPIRE1, MRPS34, CACNA2D3, DCTN4, COL4A5, C16orf46, SMIM19, INTS12, MMP14, KIF22, FHIP1B,
ZNF569, SERPINI2, CENPK, PAH, ZNF8, FAM3B, KLRD1, GTF3A, PDE6C, DKK3, GPR33, CIITA, PDZRN3, SLC61A1, SPRED3, HSPH1, CCDC13, ASCL2, ADAP1, CENPU, HSCB, SNW1, OR4E2, CCK, ZBTB42,
GRIK4, CTSA, FABP6, GRAMD2A, PRRG1, PGAP3, KRT32, C5orf63, C11orf87, TEKT5, ZMIZ2, NCKAP1, SNRPN, CNGA1, CDNF, ANKRD39, NTRK3, ADGRF4, ZFPM2, EGR1, SRPK2, SLC10A1, ITGAD, IGFBP1, DCLRE1A,
TBX22, OR10C1, LEO1, ATF5, SERTAD2, IBSP, KCNN3, NUBP2, AIFM3, ITGA1, EPHX4, HAUS7, PACSIN3, ATP5MK, CLDN2, SPAG6, HCN1, TM9SF1, TCEANC, ZFP41, KIF15, OCA2, SOX14, ING2, USP35,
CDKL4, SS18L2, FCN1, SLC2A8, OOEP, TEX11, TMEM267, GPR150, SOX15, VTI1A, MRPL48, DENND4C, RHOBTB2, JCAD, YBX3, RAD52, DIS3L2, ATP9B, GPR158, INSC, NUDT16L1, GALNT9, AP1S3, SOAT2, OMP,
BRINP1, RAD50, COCH, STRA8, SERPINB2, ZNF142, ST3GAL5, COLEC10, CEMIP, PRORP, DUSP7, STAT4, EPOP, ETV1, BMF, CIB1, CCR2, TAS1R2, PI15, CKAP5, B3GALNT2, ICAM2, C4orf46

Low expression (646):
IRF6 CRISP2 KCNRG NUP37 HPCAL1 ISLR2 TMC1 FNDC11 WFDC2 NBR1 INO80C LRP5 CEP68 MAP2K3 CCDC146 C2orf68 ACE2 ZFAND5 YBEY TYMS CORIN SLC12A7 TSPO HSD3B1 ATM
IL33R TRIM55 CAMSAP1 IL1A SERPINB13 WIF1 HTR7 RORC PCTP CD300LF SRPX MAGEL2 SHROOM1 FETUB C21orf91 UBE2L6 ZBTB39 ZNF384 RENBP DUT ARHGAP22 TSSK2 HEXD SLC2A9 TSPEAR
SOX11 LRRN4CL SLC41A3 B3GNT8 PRKCSH TMEM120B TECTA CPA6 CD22 HMMR GTF2H2 CCRL2 ZNF202 FOXD3 NMUR1 GMIP RAPSN SEC16B GPHN CCNA2 TPGS2 EPS15L1 KCTD19 AQP9 CCDC85A
IRGM LIG1 HCRTR2 WNT4 TTC29 FRZB ASB2 PAOX STK17B GPX6 UPP2 GLYAT PDSS2 LDHD ODAPH EN2 EPS8L3 BUB1B BAMBI DENND10 FGF7 NCK1 OR2T6 METTL15 DBH
NR2F2 MAGEE2 ACSM5 CFAP126 CD8B TATDN3 MYO1G UFL1 SLC13A1 CFAP95 PDCL KNG1 ALDOB YDJC CCDC181 PDS5B TRIM24 PGLYRP2 ARID1A ADGRF3 CHDH PAX8 TBX15 SLC30A7 C12orf56
RCBTB2 CFAP43 VCP THRA LRRIQ3 ABRACL CARD11 RADIL LHX1 E4F1 C1QTNF6 UCN3 TRIM25 RBM19 AKAP8 CHIC2 LRRC18 NHLH1 RAG1 CNNM3 HSPA13 DLL1 MAGEH1 F2RL2 RPS13
BST1 FGL2 ASCC3 FLT3LG LY86 DACT1 WRN FBXL4 PHOX2B FAAP100 POC5 LGALS8 IGF2BP2 IL21 SLC45A3 QTRT1 DQX1 ARHGAP24 TMPRSS15 TSSK3 MARVELD2 AVP SOS2 MMP19 JKAMP
ZNF423 EIF2AK4 HORMAD1 NOD2 H2BC10 TMEM101 LSM12 WNT3 TMEM9 SLC11A2 KRT18 SNX22 CIDEC ADGRG2 LAT GALR2 PTPRM SCGB3A2 C1QL4 VN1R4 SLC60A2 ZAP70 SH3TC2 AGPAT3 MUC20
PEX7 RPP40 CLCN5 ARMH3 MALSU1 FGF20 LHX4 PHOSPHO2 AKTIP UGT1A1 KCNA10 WDSUB1 SLC25A30 PAX7 R3HDML UGT1A3 APOC2 CCDC157 NR5A1 COL4A2 GLB1L2 PAN2 OTX1 ERICH6 ADAMTS16
ADGRF1 DUSP28 ACCS MUC13 LDLRAP1 PCF11 LOC730159 GNPNAT1 PBX3 MGAM STEAP1 BACE2 USP48 TRIM42 EHF GPR45 PEAR1 CCS STUB1 TCF21 TNFAIP8 CARNS1 POU2AF2 ZNF654 ABRAXAS2
RTL8B CDC34 HECA MCOLN3 SLC22A14 OR10A2 LCP1 SYNDIG1L QPCT GOLGA4 CLEC12A CRABP1 TEX10 PCDH17 ESRP2 AP1M2 HSF2BP CNN1 ANKRD16 SLC51B SLC37A1 ARL8A CDRT4 SYT6 C3orf38
CYTIP GEM TGM5 ZNF773 FAM107B REM1 ELK1 BARD1 VAC14 FIMP1 ANXA9 RANBP10 SELE TRIM36 BFAR BFSP1 CD4 ETV3 PLCH1 SNRNP27 NSUN5 LY75 HTR1B FXYD3 PABPC4
SEMA5B NGFR AMIGO3 RAC2 SCG5 TAAR5 TFEC TEX47 NELFB TRH RBL1 KIFC1 FOXI1 TMEM72 KLHL1 KMT2B WNT7B GBX2 LRCH1 ACADS LHFPL1 SLC12A9 LGALS4 GREB1 BCL9L
GLS EGFL6 TEKT1 ZNF503 FBXL18 TM7SF2 TMEM107 TAP1 CREM SEPTIN14 KCNJ14 PDCD11 NCAPG2 ZNF267 P4HA2 ELAPOR2 FAM199X TACR1 SPINK5 SYT4 FAM162A SPATA21 JAML DSC2 RPS6KA5
ESR1 DNAH10 LCMT1 ARHGAP30 DHRS7 ADISSP CHAD LTO1 YPEL1 PTDSS2 NAA16 GMPS ERCC4 FAM149B1 ZMPSTE24 METAP1D YIPF6 THOC3 VPS37B C19orf47 OR51F2 SLC44A2 CYP4A22 IL24 NAT10
COL4A4 TH MRPL46 ADCY4 SYNRG DIS3L MATN1 DMBX1 SMARCD3 SF3A1 S100A5 IL17RB TAS2R39 LAMTOR4 NRL GLUD1 SRBD1 TBC1D25 C1orf162 VARS2 INVS ABTB2 RFTN1 DERL3 SPATA18
GABRR2 IKZF1 MMP27 GABRQ PLAAT5 UCMA DNAJC16 NDUFB10 TP53INP1 TBC1D4 PRPF3 GSTK1 ARHGAP42 EAF2 ZNF394 IPO4 NEK4 BMP2 HOXC5 CDCA7 CDO1 PTPRT ERH CRYBB3 NEGR1
NICN1 TSPAN4 TACR2 DPP4 DOCK10 SLC31A1 ADAMTS5 N4BP2 UNC45B NELFE PIBF1 ZNF786 SHC4 PLET1 INTS2 FOXM1 KLHL5 MCEE POLR3E HCRT FOXO1 CARD9 PLCD4 LGALS9B OR4K1
BACC1 SERPINE1 MRE11 TRPV6 EIF3A CA9 SHCBP1 GPR101 TFF3 DAD1 BCAP31 RNASE4 NDC80 CHRNB3 FIGN ZNRF2 ZC3H12D E2F7 CEP170 CTNNBIP1 PTPN21 RP1 CGA NXPE2 AGA
ALG9 FBRS ACOXL NUP133 SYTL3 TUBGCP4 ESRRB NKPD1 HSD17B13 GPR151 TFB1M APOM PEX14 NLE1 RPL35A ORMDL1 TEK SPAG11B ZC3H14 UTS2R MTERF3 METTL24 SNX20 NEU4 E2F4
ALKBH6 FIZ1 EPPIN-WFDC6 ZCRB1 CHID1 ATP1B4 CD2BP2 PLBD1 GK2 ZZZ3 GCGR VAT1 TMEM87A BBOX1 PELI3 CWC25 RBAK GDAP2 RSRC1 CHST9 A1CF HHATL GFY TSSK4 ARHGAP45
WTIP PFDN1 ABHD5 CYP7A1 MBD3L1 MPLKIP ALOX15 MEFV AP1M1 ITGAE VPS72 MESD MS4A6A KANSL3 ING4 SAXO1 KLHDC7A ZNF583 MVD KITLG SPTLC1 VIPR2 HAP1 CDH19 MRM3
TRPC7 UBXN10 MRGPRD UTP6 LRRIQ1 L2HGDH TMEM14C SLC7A13 ANAPC13 TEX46 TMC6 FBF1 GATA4 HAUS8 LIME1 FAM178B GARIN1B CFL2 APOA4 TOPBP1 DYRK1A DBNL NAALAD2 F7 SPIDR
STRA6 ABCA9 SLCO5A1 SCPEP1 TMIE PLEKHF1 MMP3 OSTC KARS1 GUCA2A BCL7C CAPN7 MPEG1 SLC12A1 RPS6KL1 EZH2 WDR11 OSGIN1 GIN1 MGARP TFAP2E CRHR2 ZDHHC19 CCR10 CPB1
ZNF580 EPHA3 EPHA8 CDCP1 STARD6 ENTPD8 TYR MTAP THAP12 BRCA1 WDR18 PSPN MRGPRE ZSCAN21 C3 RRP36 RNPC3 TAS2R4 PXK CD5 DYTN NAB1 TACR3 UPK1B PBRM1
NEK5 EPB42 ASCC2 RANBP17 ARL6IP6 SEMA4A HOXD8 UBLCP1 ZNF595 ZFAND2A SEMA4D TRIOBP PLAU ZYX ZMAT5 FOXB1 TUBE1 MBNL1 PAK2 DMRT1 VKORC1L1
